GO term: regulation of beta-glucan biosynthetic process
Species: Candida dubliniensis CD36
Database: Gene Ontology annotations
Description: Any process that modulates the frequency, rate or extent of the chemical reactions and pathways relusting in the formation of beta-glucans.
Identifier: GO:0032951
Synonyms: regulation of beta-glucan anabolism; regulation of beta-glucan biosynthesis; regulation of beta-glucan formation; regulation of beta-glucan synthesis
Parent terms: is a regulation of glucan biosynthetic process; is a regulation of beta-glucan metabolic process
Regulates: regulates beta-glucan biosynthetic process
Child terms with annotated genes: regulation of (1->3)-beta-D-glucan biosynthetic process (5); regulation of fungal-type cell wall beta-glucan biosynthetic process (2)
Aspect: biological process
Evidence codes: IEA electronic annotation

Genes annotated directly (1):
- CDC42 (Rho family GTPase): acts upstream of or within, IEA

Further genes annotated to more specific terms (5):
- PKC1 (protein kinase C)
- ROM2 (Rho family guanine nucleotide exchange factor)
- RHO1 (Rho family GTPase)
- SAC7 (Sac7p)
- FLC2 (flavin adenine dinucleotide transporter)
